positive regulation of transport (GO:0051050)
Caenorhabditis elegans, WormEnrichr library GO Biological Process AutoRIF Predicted zscore

Set type: genes predicted for the term from their co-expression with genes already linked to it

Genes (200):
spc-1, ncx-3, nlr-1, gpa-7, cfi-1, F46H5.4, rho-1, nsy-1, F38B6.6, nhr-20, F52G3.1, unc-51, K10C3.4, magi-1, twk-2, gid-2, C35E7.4, snx-27, gogo-1, rgs-6, W03G11.4, T19C3.4, ceh-20, F33G12.6, toe-4,
ceh-58, cest-19, apl-1, rsf-1, Y64G10A.7, bug-1, lrch-1, C05E11.3, atf-6, fmil-1, klc-2, egl-30, lgl-1, F54E4.3, F28E10.1, unc-73, mbk-2, cnt-2, syd-2, frm-7, F26F12.3, T28D6.4, tol-1, daf-1, egl-27,
unc-129, ftt-2, ttx-1, let-60, toca-1, sqst-1, ctbp-1, rig-1, nrx-1, ttyh-1, Y97E10AR.1, cam-1, arrd-25, sdn-1, F57G12.1, soem-1, dct-1, olrn-1, unc-2, chd-7, nhr-4, unc-1, sup-37, ddr-1, C17H11.6,
baz-2, nra-3, daf-19, somi-1, C33D9.6, ZK287.1, zfp-1, bed-2, dpy-27, pitp-1, ndrr-2, W06H8.6, mapk-15, lin-17, F28C1.3, gpcp-1, F10E7.9, din-1, sup-12, unc-26, cdc-14, dip-2, ags-3, dsh-1, daf-3,
pmk-3, cey-1, rgs-1, hst-3.2, ncam-1, M01B2.10, sam-10, zag-1, ldb-1, cpna-5, Y43F8C.3, syd-1, smp-1, camt-1, mig-10, trp-2, cbp-1, unc-103, csk-1, hmr-1, F20C5.6, bet-1, C16H3.3, C29H12.6, unc-84,
zfh-2, mig-38, hlh-30, let-526, unc-70, jip-1, csnk-1, bam-2, Y54G2A.26, M02E1.1, H10E21.5, dpy-21, pros-1, nhl-3, set-19, Y119C1B.10, plx-2, pptr-1, daf-5, apb-1, kal-1, pde-3, nosr-1, C02B10.3, ddr-2,
magu-2, grk-1, nhr-1, R04E5.8, sma-9, pqn-53, unc-16, madd-2, M03C11.1, miz-1, afd-1, efn-4, ptp-3, sax-3, ksr-1, K05F1.6, K09F5.6, lin-59, dep-1, F07C6.4, pac-1, Y39G10AR.11, unc-108, vab-3, jac-1,
gpb-1, F57A8.1, jnk-1, cst-1, unc-10, B0198.3, ckr-2, hda-4, epn-1, ZC443.3, scd-1, C24A8.6, C05A9.2, pha-4, flcn-1, pqn-41, skr-19, F54C8.6, cls-3, unc-18, aex-3, dlg-1, vab-1, jmjd-3.1, epc-1
